postsynaptic density membrane
Danio rerio, Gene Ontology annotations

The membrane component of the postsynaptic density. This is the region of the postsynaptic membrane in which the population of neurotransmitter receptors involved in synaptic transmission are concentrated.

Identifier: GO:0098839
Parent terms: is a postsynaptic specialization membrane; part of postsynaptic density
Aspect: cellular component
Evidence codes: IBA biological aspect of ancestor; IEA electronic annotation; ISS sequence or structural similarity

Genes annotated directly (4):
- grid1b (glutamate ionotropic receptor delta type subunit 1b): is active in, IBA | located in, IEA
- abhd17c (abhydrolase domain containing 17C, depalmitoylase): located in, ISS; IEA
- grid2 (glutamate ionotropic receptor delta type subunit 2): is active in, IBA | located in, IEA
- grid1a (glutamate ionotropic receptor delta type subunit 1a): is active in, IBA | located in, IEA

Genes annotated directly: is active in, IBA (46):
grin2ca, slitrk3b, neto2b, si:ch211-251b21.1, iqsec3a, grik1a, grin3ba, lrrc4.1, grik3, lrrc4.2, grik6, dlg1a, gria3b, slitrk1, cacng8a, gria2a, dlg1b, neto2a, grik4, dlg4b, grik2, clstn1, cacng4b, clstn3, adam22,
clstn2b, iqsec3b, dlg2, lrrc4cb, grin3bb, grm1b, cacng3b, grik1b, neto1l, si:ch211-264f5.8, grin2bb, cacng2b, cacng5a, grik5, lrrc4bb, lrrc4ba, clstn2a, cacng8b, grin2aa, grm1a, cacng7a

Genes annotated directly: located in, IEA (11):
- abhd17aa (abhydrolase domain containing 17A, depalmitoylase a)
- abhd17ab (abhydrolase domain containing 17A, depalmitoylase b)
- cacna1c (calcium voltage-gated channel subunit alpha1 C)
- dagla (diacylglycerol lipase, alpha)
- elfn1a (extracellular leucine rich repeat and fibronectin type III domain containing 1a)
- elfn1b (extracellular leucine rich repeat and fibronectin type III domain containing 1b)
- elfn2a (extracellular leucine rich repeat and fibronectin type III domain containing 2a)
- grin1a (glutamate ionotropic receptor NMDA type subunit 1a)
- grin1b (glutamate ionotropic receptor NMDA type subunit 1b)
- plppr4a (phospholipid phosphatase related 4a)
- sorcs2 (sortilin-related VPS10 domain containing receptor 2)
